# negative regulation of insulin-like growth factor receptor signaling pathway

Organism: Macaca mulatta
Source: Gene Ontology annotations
Aspect: biological process
Evidence codes: IBA biological aspect of ancestor; IEA electronic annotation; ISS sequence or structural similarity

Any process that stops, prevents, or reduces the frequency, rate or extent of insulin-like growth factor receptor signaling.

Genes annotated directly (2):
- INPPL1 (inositol polyphosphate phosphatase like 1): involved in, IBA
- NKX3-1 (NK3 homeobox 1): involved in, ISS

Genes annotated directly: involved in, IEA (4):
- BMP2 (bone morphogenetic protein 2)
- BMP5 (bone morphogenetic protein 5)
- CILP (cartilage intermediate layer protein)
- IGFBP5 (insulin like growth factor binding protein 5)

Identifier: GO:0043569
Synonyms: down regulation of insulin-like growth factor receptor signaling pathway; down-regulation of insulin-like growth factor receptor signaling pathway; downregulation of insulin-like growth factor receptor signaling pathway; negative regulation of IGF receptor signaling pathway; negative regulation of IGF receptor signalling pathway; negative regulation of insulin-like growth factor receptor signalling pathway
Parent terms: is a negative regulation of signal transduction; is a regulation of insulin-like growth factor receptor signaling pathway
Regulates: negatively regulates insulin-like growth factor receptor signaling pathway
